negative regulation of g2/m transition of mitotic cell cycle
Homo sapiens, Harmonizome dataset GO Biological Process Annotations

Any cell cycle regulatory process that decreases the rate or extent of progression of a cell from G2 to M phase of the mitotic cell cycle. (Gene Ontology, GO_0010972)

Link: http://amigo.geneontology.org/amigo/term/GO:0010972
Set type: biological process
Association: gene-biological process associations from curated gene annotations
Measurement: association by literature curation

Genes (9):
NAE1, FHL1, TICRR, USP47, HUS1B, CHEK1, HUS1, ATM, CLSPN
